# Macrophage, Blood vessel, Vascular Tumour

Organism: Mus musculus
Source: CellMarker 2.0
Tissue: Blood vessel
Condition: Vascular Tumour

Marker genes (3):
- Csf1r (colony stimulating factor 1 receptor): experiment (PMID 33472403)
- Mrc1 (mannose receptor, C type 1): reported as CD206; experiment (PMID 33472403)
- Pf4 (platelet factor 4): experiment (PMID 33472403)

Cell Ontology: CL:0000235
Papers: Single-cell RNA sequencing reveals heterogeneity of vascular cells in early stage murine abdominal aortic aneurysm. Arteriosclerosis, thrombosis, and vascular biology 2021 (PMID 33472403)
